Organism: Mus musculus
Source: singleCellBase
Tissue: Embryonic fibroblasts

Markers, PMID 30712874 (40):
- Aurkb (aurora kinase B)
- Birc5 (baculoviral IAP repeat-containing 5)
- Blm (Bloom syndrome, RecQ like helicase)
- Cbx5 (chromobox 5)
- Ccnb2 (cyclin B2)
- Cdca8 (cell division cycle associated 8)
- Cdk1 (cyclin dependent kinase 1)
- Cenpa (centromere protein A)
- Cenpe (centromere protein E)
- Cenpf (centromere protein F)
- Ckap2 (cytoskeleton associated protein 2)
- Cks1b (CDC28 protein kinase 1b)
- Cks2 (CDC28 protein kinase regulatory subunit 2)
- Dscc1 (DNA replication and sister chromatid cohesion 1)
- Dtl (denticleless E3 ubiquitin protein ligase)
- Gas2l3 (growth arrest-specific 2 like 3)
- Gtse1 (G two S phase expressed protein 1)
- Hells (helicase, lymphoid specific)
- Hjurp (Holliday junction recognition protein)
- Hmmr (hyaluronan mediated motility receptor (RHAMM))
- Hoxc13 (homeobox C13)
- Jpt1 (Jupiter microtubule associated homolog 1)
- Kif11 (kinesin family member 11)
- Kif20b (kinesin family member 20B)
- Lbr (lamin B receptor)
- Mcm4 (minichromosome maintenance complex component 4)
- Msh2 (mutS homolog 2)
- Pcna (proliferating cell nuclear antigen)
- Prim1 (DNA primase, p49 subunit)
- Rad51 (RAD51 recombinase)
- Rangap1 (RAN GTPase activating protein 1)
- Slbp (stem-loop binding protein)
- Smc4 (structural maintenance of chromosomes 4)
- Ttk (Ttk protein kinase)
- Tyms (thymidylate synthase)
- Ube2c (ubiquitin-conjugating enzyme E2C)
- Uhrf1 (ubiquitin-like, containing PHD and RING finger domains, 1)
- Ung (uracil DNA glycosylase)
- Usp1 (ubiquitin specific peptidase 1)
- Wdr76 (WD repeat domain 76)

Cell type: Proliferating cells, Embryonic fibroblasts
Subtypes: Proliferation
Papers: Optimal-Transport Analysis of Single-Cell Gene Expression Identifies Developmental Trajectories in Reprogramming
